Gene set: ssrp1
Organism: Homo sapiens
Source: Harmonizome dataset GeneRIF Biological Term Annotations
Set type: biological term
Association: gene-biological term associations from literature-supported statements describing functions of genes
Measurement: association by literature curation
structure specific recognition protein 1. The protein encoded by this gene is a subunit of a heterodimer that, along with SUPT16H, forms chromatin transcriptional elongation factor FACT. FACT interacts specifically with histones H2A/H2B to effect nucleosome disassembly and transcription elongation. FACT and cisplatin-damaged DNA may be crucial to the anticancer mechanism of cisplatin. This encoded protein contains a high mobility group box which most likely constitutes the structure recognition element for cisplatin-modified DNA. This protein also functions as a co-activator of the transcriptional activator p63. An alternatively spliced transcript variant of this gene has been described, but its full-length nature is not known. [provided by RefSeq, Jul 2008] (NCBI Entrez Gene Database, 6749)

Genes (7):
- CASP3 (caspase 3)
- CASP7 (caspase 7)
- CSNK2A1 (casein kinase 2 alpha 1)
- FYTTD1 (forty-two-three domain containing 1)
- SSRP1 (structure specific recognition protein 1)
- SUPT16H (SPT16 homolog, facilitates chromatin remodeling subunit)
- TP63 (tumor protein p63)
